Transcription factor: CTCF (CCCTC-binding factor)
Species: Homo sapiens
Database: ChEA3 tissue library, ovary
Content: genes co-expressed with the factor in samples of this tissue

Co-expressed genes (300):
KPNB1, HNRNPUL1, USP7, EIF5, SAE1, ZFP91, NAE1, CBX1, CKAP5, BUB1B, HNRNPR, HMGN1, MRFAP1, SSRP1, CDCA2, KPNA2, RPAP3, NUDT21, TEX261, UBE2R2, RRP1B, SRSF1, KNSTRN, UBAP1, MELK,
TPX2, CCNA2, EIF4G2, LMNB1, ICMT, ADNP2, AFG3L2, VTI1B, USP10, RACGAP1, NEMP1, SUPT16H, GSPT1, XRCC6, SMG8, YWHAB, RP11-278C7.1, GOLM1, RP11-73M18.2, SRP68, ZWINT, PSMD1, HNRNPDL, RIOX1, DHFR,
SMARCD1, TPM3, SYNCRIP, RAD23B, YBX1, HNRNPC, CCNB1, PRC1, MIS18A, DLGAP5, SERBP1, FUBP3, FEN1, PARP2, NUSAP1, TUBB, ATXN1L, FAM168B, PPP2CA, NUCKS1, CAPNS1, MTA2, MCM10, WDR5, RNF145,
VCP, FBXO5, CSTF3, ZBTB2, CS, SKA2, MED1, SNW1, ABCE1, KIF4A, DHX9, RTN3, TCP1, AAGAB, GTF3C4, STIP1, NOL11, CCNK, AURKA, RPL11, CDC6, MRPS27, RCOR1, HDGF, CDCA5,
CTNNA1, ACSL3, DENR, TUBA1B, INTS14, DDX42, DUXAP8, KIF20A, PNMA1, ARHGAP11A, MLEC, HNRNPA1, HNRNPL, AATF, AMZ2, ERCC6L, HNRNPD, SRP72, SNX12, RAD51, CDCA8, DCAF7, AP1G1, SET, CENPH,
PSMD12, METAP2, KIF11, DIMT1, PA2G4, HNRNPAB, RRM2, LRRC59, PSME3, CAPRIN1, F8A3, MGME1, KIF2C, EMC8, VDAC1, NMT1, UBE2Z, CNOT1, KARS1, NAP1L1, KHDRBS1, HNRNPA2B1, DYNC1LI2, SLC25A3, TUBA1C,
SMURF2P1, PTPN11, PRMT5, MAPRE1, YWHAH, DHFRP1, FOXM1, DDIAS, SUMO3, STAU1, CLTC, ATF4, CSNK2A1, CCDC137, SMARCE1, CHTF8, EZR, HMCES, CDV3, HTATSF1, MCTS2, WDR82, HMGN2, PSMC1, GRB2,
CDKN3, RAN, SPAG5, HMGA1P8, UTP18, HDLBP, HNRNPM, HSPA9, LTV1, SMARCD2, ZDHHC5, CDC27, HJURP, H2AZ1, YARS2, PCMT1, STK24P1, MYBL2, UNG, RDH14, INO80, PABIR1, BRD7, CENPA, GUF1,
SRSF2, RAB3GAP1, PLK1, RAB1B, THUMPD3, KDM1A, RP11-15K19.2, NPM1, NCAPG, HNRNPH3, ILF3, CLTA, ZNF263, SRSF9, SPIN1, PSMD7, NETO2, SMARCA5, CCDC47, CDC25C, DNM1L, API5, RAD17, NAA50, HSPA8,
RPL6, PTBP1, AP3M1, CTD-2561J22.3, CCDC43, CCT2, CERS2, AP3S1, PRKAR1A, GNAS, BLMH, PSMB7, PSME3IP1, NSD2, METTL23, HMGB3, UBQLN1, IPO7, ANKRD40, VPS35, PITHD1, KPNA1, CEP55, RP11-1365D11.1, FAR1,
C9orf40, ZC3H7A, SLC7A1, CCAR2, MFF, EIF3J, MYL12BP1, ARCN1, RCC2, KHSRP, CAPZB, COX10, ATP2A2, RP1-89D4.1, NAA15, HNRNPU, AARS1, EEF1A1, DNAJC11, CCDC112, PTPA, PBK, METAP1, HNRNPH1, WDR33,
DTD1, JPT2, TFG, POLDIP3, SHCBP1, HYLS1, POLE2, ATP5F1B, NIPA2, CCNT1, PTGES3, NASP, PSMD3, ASF1B, NUTF2, CDR2, USP14, PIP5K1A, SLC25A43, CMTM4, SNX5, KIF23, CCT5, TRIM44, PATL1
